cGMP binding
Dictyostelium discoideum, Gene Ontology annotations

Binding to cGMP, the nucleotide cyclic GMP (guanosine 3',5'-cyclophosphate).

Identifier: GO:0030553
Synonyms: 3',5' cGMP binding; 3',5'-cGMP binding; cyclic GMP binding
Parent terms: is a cyclic nucleotide binding; is a guanyl ribonucleotide binding; is a anion binding
Aspect: molecular function
Evidence codes: IDA direct assay; IMP mutant phenotype

Genes annotated directly (2):
- pde3 (cGMP-specific phosphodiesterase): enables, IDA PMID:11171061
- gbpC (DEP domain-containing protein): enables, IMP PMID:12011437; IDA PMID:18673369
